caries
Homo sapiens, Harmonizome dataset GeneRIF Biological Term Annotations

Localized destruction of the tooth surface initiated by decalcification of the enamel followed by enzymatic lysis of organic structures and leading to cavity formation. If left unchecked, the cavity may penetrate the enamel and dentin and reach the pulp. The three most prominent theories used to explain the etiology of the disease are that acids produced by bacteria lead to decalcification; that micro-organisms destroy the enamel protein; or that keratolytic micro-organisms produce chelates that lead to decalcification. (Experimental Factor Ontology, EFO_0003819)

Set type: biological term
Association: gene-biological term associations from literature-supported statements describing functions of genes
Measurement: association by literature curation

Genes (32):
AJAP1 AMELX BTF3 CA4 CA6 CAMP CD14 CD79A DEFB1 DSPP ENAM GJA1 HLA-DRB1 HTN3 LPO LTF LYZ LYZL2 MBL2 MMP13 MMP20 MUC1 MUC5B MUC7 PDLIM7
PRH1 SLC2A2 TAS1R2 TAS2R38 TFIP11 TIMP1 TRAV4
